Organism: Mus musculus
Source: DIANA-TarBase v9

Targets supported by HITS-CLIP (1):
Cpne3

microRNA: rco-miR403b
